spermine metabolic process
Rattus norvegicus, Gene Ontology annotations

The chemical reactions and pathways involving spermine, a polybasic amine found in human sperm, in ribosomes and in some viruses, which is involved in nucleic acid packaging. Synthesis is regulated by ornithine decarboxylase which plays a key role in control of DNA replication.

Identifier: GO:0008215
Synonyms: spermine metabolism
Parent terms: is a polyamine metabolic process
Child terms with annotated genes: spermine biosynthetic process (5); spermine catabolic process (2)
Aspect: biological process
Evidence codes: ISO sequence orthology

Genes annotated directly (2):
- Smsl1 (spermine synthase like 1): acts upstream of or within, ISO
- Sms (spermine synthase): acts upstream of or within, ISO

Further genes annotated to more specific terms (5):
- Amd1 (adenosylmethionine decarboxylase 1)
- Odc1 (ornithine decarboxylase 1)
- Paox (polyamine oxidase)
- Smox (spermine oxidase)
- Srm (spermidine synthase)
